Organism: Bos taurus
Source: Gene Ontology annotations
Aspect: biological process
Evidence codes: IEA electronic annotation

Genes annotated directly (1):
- GNAS (GNAS complex locus): involved in, IEA

Further genes annotated to more specific terms (2):
- MEF2C (myocyte enhancer factor 2C)
- SOST (sclerostin)

GO term: response to parathyroid hormone
Any process that results in a change in state or activity of a cell or an organism (in terms of movement, secretion, enzyme production, gene expression, etc.) as a result of a parathyroid hormone stimulus.
Identifier: GO:0071107
Synonyms: response to parathyroid hormone stimulus
Parent terms: is a response to hormone
Child terms with annotated genes: cellular response to parathyroid hormone stimulus (2)
